MP_DECREASED_CIRCULATING_MAGNESIUM_LEVEL
Mus musculus, MSigDB 2026.2.Mm, Mammalian Phenotype Ontology

a reduction in the blood concentration of magnesium

Exact source: MP:0010093

Members (21):
- Chd7 (chromodomain helicase DNA binding protein 7)
- Abhd16a (abhydrolase domain containing 16A)
- Gmds (GDP-mannose 4, 6-dehydratase)
- Trpm7 (transient receptor potential cation channel, subfamily M, member 7)
- Serinc3 (serine incorporator 3)
- Cnnm4 (cyclin M4)
- Slc41a3 (solute carrier family 41, member 3)
- Trpm6 (transient receptor potential cation channel, subfamily M, member 6)
- Cldn16 (claudin 16)
- Cdk14 (cyclin dependent kinase 14)
- Dusp26 (dual specificity phosphatase 26)
- Kel (Kell metallo-endopeptidase)
- Prkab1 (protein kinase, AMP-activated, beta 1 non-catalytic subunit)
- Cnnm2 (cyclin M2)
- Stk39 (serine/threonine kinase 39)
- Scg5 (secretogranin V)
- Zmynd8 (zinc finger, MYND-type containing 8)
- Dclk1 (doublecortin-like kinase 1)
- Wnk4 (WNK lysine deficient protein kinase 4)
- Selenok (selenoprotein K)
- Slc12a3 (solute carrier family 12, member 3)
